# Hennekam Lymphangiectasia-Lymphedema Syndrome 2

Organism: Rattus norvegicus
Source: Rat Genome Database disease ontology annotations
Evidence codes: ISO sequence orthology

Genes annotated directly (1):
- Fat4 (FAT atypical cadherin 4): ISO from OMIM; ISO from ClinVar PMID:25741868

Identifier: DOID:9001947
Synonyms: HKLLS2
Parent terms: is a Hennekam syndrome
